Organism: Rattus norvegicus
Source: DrugCentral

Targets (5):
- Htr1b (5-hydroxytryptamine receptor 1B): pKi 7.64; gpcr
- Htr1d (5-hydroxytryptamine receptor 1D): pIC50 7.21; gpcr
- Htr1a (5-hydroxytryptamine receptor 1A): pIC50 6.19; gpcr
- Htr6 (5-hydroxytryptamine receptor 6): antagonist; pKi 5.2; gpcr
- Htr7 (5-hydroxytryptamine receptor 7): antagonist; pKi 6.6; gpcr

Compound: sumatriptan
